# ICD10:D682

Organism: Homo sapiens
Source: DISEASES (Jensen lab), knowledge channel; confidence from 1 to 5

Genes annotated directly: confidence 5, MedlinePlus (5):
F10 F7 F13B F13A1 F5
